Chromosome 20
Homo sapiens, miEAA, miRBase Chromosomes mature

microRNAs (66):
hsa-miR-6812-5p, hsa-miR-548o-5p, hsa-miR-548o-3p, hsa-miR-645, hsa-miR-103b, hsa-miR-133a-3p, hsa-miR-941, hsa-miR-298, hsa-miR-3616-3p, hsa-miR-3192-5p, hsa-miR-4326, hsa-miR-4533, hsa-miR-499a-3p, hsa-miR-4758-3p, hsa-miR-1-3p, hsa-miR-1292-5p, hsa-miR-499a-5p, hsa-miR-499b-5p, hsa-miR-3195, hsa-miR-296-3p, hsa-miR-3193, hsa-miR-1289, hsa-miR-8062, hsa-miR-6869-3p, hsa-miR-6870-3p,
hsa-miR-644a, hsa-miR-4755-5p, hsa-miR-12122, hsa-miR-6813-5p, hsa-miR-548ag, hsa-miR-3617-5p, hsa-miR-3192-3p, hsa-miR-663a, hsa-miR-124-3p, hsa-miR-4756-3p, hsa-miR-1825, hsa-miR-4758-5p, hsa-miR-4325, hsa-miR-296-5p, hsa-miR-1-5p, hsa-miR-1257, hsa-miR-646, hsa-miR-3194-3p, hsa-miR-6871-5p, hsa-miR-133a-5p, hsa-miR-124-5p, hsa-miR-6870-5p, hsa-miR-103a-2-5p, hsa-miR-3616-5p, hsa-miR-4756-5p,
hsa-miR-3646, hsa-miR-4755-3p, hsa-miR-103a-3p, hsa-miR-1914-5p, hsa-miR-6812-3p, hsa-miR-1292-3p, hsa-miR-6869-5p, hsa-miR-6813-3p, hsa-miR-647, hsa-miR-3617-3p, hsa-miR-499b-3p, hsa-miR-3196, hsa-miR-6871-3p, hsa-miR-1914-3p, hsa-miR-3194-5p, hsa-miR-1302
